Organism: Mus musculus
Source: Rat Genome Database disease ontology annotations
Evidence codes: IAGP association of genotype and phenotype; ISO sequence orthology

Genes annotated directly (2):
- Adgrv1 (adhesion G protein-coupled receptor V1): ISO from ClinVar PMID:28492532
- Manba (mannosidase, beta A, lysosomal): IAGP from MouseDO; ISO from CTD; ISO from OMIM; 1 more

Disease: beta-mannosidosis
A lysosomal storage disease that has material basis in deficiency of the beta-A-manosidase enzyme resulting in the disruption of N-linked glycoprotein oligosaccharide catabolism.
Identifier: DOID:3633
Synonyms: BETA-D-MANNOSIDOSIS; beta-mannosidase deficiencies; beta Mannosidase Deficiency; beta-Mannosidoses; Lysosomal beta A Mannosidosis; Lysosomal beta-Mannosidase Deficiencies
Parent terms: is a lysosomal storage disease; is a Mannosidase Deficiency Diseases
